# P0 spindle position defective early emb WBPhenotype:0001105

Organism: Caenorhabditis elegans
Source: WormEnrichr library RNAi Phenotypes WormBase 2018
Set type: genes associated with a phenotype

Genes (42):
air-1 aos-1 atad-3 cdl-1 cogc-6 cyb-3 cye-1 cyk-4 cyp-31A2 cyp-31A3 cyp-31A5 dao-5 dli-1 dyn-1 eftu-2 goa-1 gpa-16 gpr-1 gpr-2 him-10 klp-18 knl-2 let-99 lin-5 lrr-1
mex-6 npp-1 pid-3 puf-11 puf-3 ran-1 ran-3 rfc-3 rpn-9 rsa-1 spd-5 T04A8.7 taf-5 tbg-1 wdr-20 ZK1127.5 zyg-11
